Regulation of Apoptosis
Rattus norvegicus, Reactome, Enrichment Map gene sets

Identifier: 10186791
Note: members projected from human orthologs

Genes (2):
Oma1, Opa1
